Organism: Homo sapiens
Source: Human Phenotype Ontology gene annotations

Genes with this phenotype in their diseases (1):
- TWIST2 (twist family bHLH transcription factor 2): Barber-Say syndrome (OMIM:209885, 2/12)

Phenotype: Extra concha fold
Folds or ridges within the concha that are distinct from the crus helix.
Identifier: HP:0400002
Synonyms: Concha, Extra Fold
Parent terms: is a Abnormal pinna morphology
